Phenotype: abdominal 7 dorsal bipolar neuron dbp
Species: Drosophila melanogaster
Database: FlyBase phenotype annotations (phenotypic class, or the anatomical structure affected)
Description: Any abdominal dorsal bipolar neuron dbp (FBbt:00002442) that has its soma located in some larval abdominal segment 7 (FBbt:00001754).
Identifier: FBbt:00002449
Parent terms: is a larval abdominal 7 neuron; is a abdominal dorsal bipolar neuron dbp

Genes whose perturbation gives this phenotype (1):
- spdo (sanpodo): spdo<G104> PMID:9550717; spdo<K433> PMID:9550717
